GO term: negative regulation of TOR signaling
Species: Bos taurus
Database: Gene Ontology annotations
Description: Any process that stops, prevents, or reduces the frequency, rate or extent of TOR signaling.
Identifier: GO:0032007
Synonyms: down regulation of TOR signaling pathway; down-regulation of TOR signaling pathway; downregulation of TOR signaling pathway; negative regulation of target of rapamycin signaling pathway; negative regulation of target of rapamycin signalling pathway; negative regulation of TOR signaling pathway
Parent terms: is a regulation of TOR signaling; is a negative regulation of intracellular signal transduction
Regulates: negatively regulates TOR signaling
Child terms with annotated genes: negative regulation of TORC2 signaling (3); negative regulation of TORC1 signaling (35)
Aspect: biological process
Evidence codes: IBA biological aspect of ancestor; IEA electronic annotation; ISS sequence or structural similarity

Genes annotated directly (7):
- DDIT4 (DNA damage inducible transcript 4): involved in, ISS; IBA; IEA
- ENDOG (endonuclease G): involved in, ISS
- FLCN (folliculin): involved in, ISS
- MINAR1 (membrane integral NOTCH2 associated receptor 1): involved in, IBA; IEA
- SH3BP4 (SH3 domain binding protein 4): involved in, IBA; IEA
- TBC1D7 (TBC1 domain family member 7): involved in, ISS; IBA; IEA
- TIPE1 (TNF alpha induced protein 8 like 1): involved in, ISS; IBA

Genes annotated directly: involved in, IBA (4):
- GSK3A (glycogen synthase kinase 3 alpha)
- MAPKAPK5 (MAPK activated protein kinase 5)
- PREX1 (phosphatidylinositol-3,4,5-trisphosphate dependent Rac exchange factor 1)
- PREX2 (phosphatidylinositol-3,4,5-trisphosphate dependent Rac exchange factor 2)

Genes annotated directly: involved in, IEA (9):
- AKT1S1 (AKT1 substrate 1)
- TMEM127 (transmembrane protein 127)
- TSC2 (TSC complex subunit 2)
- DEPTOR (DEP domain containing MTOR interacting protein)
- UBR1 (ubiquitin protein ligase E3 component n-recognin 1)
- GSK3B (glycogen synthase kinase 3 beta)
- SIRT1 (sirtuin 1)
- NPRL3 (NPR3 like, GATOR1 complex subunit)
- RPS6KA1 (ribosomal protein S6 kinase A1)

Further genes annotated to more specific terms (30):
SESN1, SPAAR, TBK1, NLK, TULP3, RNF167, CASTOR2, YWHAZ, PSENEN, CASTOR1, RNF152, SZT2, KICS2, SESN2, PRKACB, MAPK3, NPRL2, SESN3, SAR1A, PRKACA, STING1, SAR1B, RPS6KB1, STK11, NPC1,
DEPDC5, ITFG2, GABARAP, ATM, KPTN
